# autosomal recessive intellectual developmental disorder 63

Organism: Caenorhabditis elegans
Source: Alliance of Genome Resources disease annotations
Evidence codes: IEA electronic annotation

An autosomal recessive intellectual developmental disorder that has material basis in homozygous mutation in the CAMK2A gene on chromosome 5q32.

Associated genes (1):
- unc-43 (Calcium/calmodulin-dependent protein kinase II association-domain domain-containing protein;Calcium/calmodulin-dependent protein kinase type II): implicated via orthology, IEA based on CAMK2A (Hsa)

Identifier: DOID:0081224
Synonyms: INTELLECTUAL DISABILITY, AUTOSOMAL RECESSIVE 63; mental retardation, autosomal recessive 63; MRT63
Parent terms: is a autosomal recessive intellectual developmental disorder
